enteric muscle(WBbt:0008600)
Caenorhabditis elegans, WormEnrichr library Anatomic Associations WormBase 2018

Set type: genes associated with an anatomical structure

Genes (228):
cog-1, nud-2, nhr-208, tns-1, unc-15, unc-98, hsp-16.2, aakg-3, sgcb-1, rsbp-1, glb-20, yop-1, ver-1, sli-1, unc-112, unc-103, slt-1, cts-1, gly-19, R04F11.5, lin-52, unc-93, mrp-5, lev-8, jph-1,
hlh-11, C29F5.1, bicd-1, ddr-1, ubc-25, srp-2, unc-9, Y40B1B.7, unc-45, zig-6, scrm-3, dpy-23, pept-2, epi-1, dig-1, ver-3, mig-14, R02E4.1, F41E7.6, ketn-1, pha-4, glb-10, mps-4, mps-2, myo-3,
cln-3.1, smim-14, pcm-1, hlh-2, C01G6.4, unc-96, lim-9, lin-23, blmp-1, unc-52, clh-3, ZK795.3, dyb-1, gpa-2, deg-1, did-2, tmie-1, slo-1, snr-5, unc-87, hmbx-1, ergi-2, mig-1, trp-1, rep-1,
unc-73, hsp-16.48, hmgr-1, set-18, hsp-4, gei-8, chup-1, ptl-1, cca-1, nas-32, gly-18, kin-18, pkc-3, sup-18, mls-1, ace-1, pat-4, goa-1, madd-3, ins-27, nstp-4, T12D8.9, mua-3, pho-14, unc-80,
cle-1, gon-14, zfh-2, unc-23, unc-64, tax-6, cdh-4, T22C1.6, unc-7, hsp-3, R12E2.7, cwn-1, lev-11, unc-95, ceh-24, npr-16, lgc-35, snf-6, plr-1, T10B11.6, num-1, mec-6, acr-16, bkip-1, rtfo-1,
C46H11.6, T04A6.1, ZK829.7, mir-67, ikke-1, aex-2, ppk-3, zag-1, unc-71, vps-2, pat-3, mlc-1, hsp-16.1, egl-19, daf-41, cah-4, unc-1, sph-1, unc-27, ergi-3, tor-1, sgca-1, R09A8.5, snf-11, unc-29,
C18B2.3, mtm-6, daf-14, exp-1, acr-8, lgc-34, unc-63, stn-2, gsp-4, frpr-18, unc-68, ncx-2, dhhc-4, dhhc-10, dpy-22, gar-3, pal-1, mec-1, hlh-8, nhr-154, dre-1, wdr-48, tag-30, nid-1, unc-50,
nhr-206, ola-1, miz-1, hlh-25, nhr-18, sup-10, ctn-1, itr-1, cri-2, cbpl-1, fln-2, R13H4.5, egl-20, sca-1, F55C7.2, unc-49, kvs-1, pdi-6, smp-1, ins-23, pat-6, islo-1, unc-89, uig-1, pcs-1,
unc-53, dsc-1, tni-3, hsp-16.41, unc-32, glb-26, dhs-5, cth-2, nhr-207, etr-1, rab-19, lim-8, egl-36, ceh-18, unc-54, F08D12.7, ari-1.1, slc-5A12, cpn-3, unc-38, acs-20, unc-94, F13B12.1, mig-6, C54D10.5,
arg-1, aakg-4, aldo-1
